Gene list: PMC11203709__F3
Species: Homo sapiens
Database: Harmonizome dataset PFOCR Pathway Figure Associations 2024
Description: VHL-mediated signaling/regulatory pathways in ccRCC with respect to PAX involvement (Pathway Figure Optical Character Recognition, )
Study: PMC11203709
Link: https://pfocr.wikipathways.org/figures/PMC11203709__F3.html
Set type: pathway
Association: protein-pathway associations extracted from figures in published literature
Measurement: association by literature curation

Genes (14):
- SMAD3 (SMAD family member 3)
- SMAD7 (SMAD family member 7)
- SMAD2 (SMAD family member 2)
- GSK3B (glycogen synthase kinase 3 beta)
- CTNNB1 (catenin beta 1)
- PAX2 (paired box 2)
- MTOR (mechanistic target of rapamycin kinase)
- VHL (von Hippel-Lindau tumor suppressor)
- SEMA6A (semaphorin 6A)
- PAX8 (paired box 8)
- SMURF2 (SMAD specific E3 ubiquitin protein ligase 2)
- CCND1 (cyclin D1)
- APC (APC regulator of Wnt signaling pathway)
- MYC (MYC proto-oncogene, bHLH transcription factor)
